Disease: hereditary spherocytosis type 5
Species: Mus musculus
Database: Alliance of Genome Resources disease annotations
Description: A hereditary spherocytosis that has material basis in a mutation of the EPB42 gene on chromosome 15q15.2.
Identifier: DOID:0110920
Synonyms: EPB42-RELATED CONDITION; hereditary spherocytosis 5; HS5; SPH5; spherocytosis type 5
Parent terms: is a autosomal recessive disease; is a hereditary spherocytosis
Evidence codes: IEA electronic annotation

Associated genes (1):
- Epb42 (erythrocyte membrane protein band 4.2): implicated via orthology, IEA based on EPB42 (Hsa)
